Intention tremor
Homo sapiens, Human Phenotype Ontology gene annotations

A type of kinetic tremor that occurs during target directed movement is called intention tremor. That is, an oscillatory cerebellar ataxia that tends to be absent when the limbs are inactive and during the first part of voluntary movement but worsening as the movement continues and greater precision is required (e.g., in touching a target such as the patient's nose or a physician's finger).

Identifier: HP:0002080
Parent terms: is a Kinetic tremor

Genes with this phenotype in their diseases (115):
- AARS1 (alanyl-tRNA synthetase 1): Trichothiodystrophy (ORPHA:33364, occasional)
- ABCB7 (ATP binding cassette subfamily B member 7): X-linked sideroblastic anemia with ataxia (OMIM:301310, 1/1)
- ABHD12 (abhydrolase domain containing 12, lysophospholipase): PHARC syndrome (OMIM:612674, 2/19)
- ADPRS (ADP-ribosylserine hydrolase): neurodegeneration, childhood-onset, stress-induced, with variable ataxia and seizures (OMIM:618170, 1/12)
- AMACR (alpha-methylacyl-CoA racemase): alpha-methylacyl-CoA racemase deficiency (OMIM:614307, 1/1)
- ANO10 (anoctamin 10): Adult-onset autosomal recessive cerebellar ataxia (ORPHA:284289, occasional); autosomal recessive spinocerebellar ataxia 10 (OMIM:613728, occasional)
- ARSA (arylsulfatase A): Metachromatic leukodystrophy, adult form (ORPHA:309271, occasional); Metachromatic leukodystrophy, juvenile form (ORPHA:309263, occasional)
- ATCAY (ATCAY kinesin light chain interacting caytaxin): Cerebellar ataxia, Cayman type (ORPHA:94122, frequent); Cayman type cerebellar ataxia (OMIM:601238)
- ATM (ATM serine/threonine kinase): ataxia telangiectasia (OMIM:208900, 1/2)
- ATP2B3 (ATPase plasma membrane Ca2+ transporting 3): X-linked non progressive cerebellar ataxia (ORPHA:314978, frequent); X-linked progressive cerebellar ataxia (OMIM:302500, 2/2)
- ATXN10 (ataxin 10): Spinocerebellar ataxia type 10 (ORPHA:98761, frequent)
- CACNA1A (calcium voltage-gated channel subunit alpha1 A): spinocerebellar ataxia type 6 (OMIM:183086, 1/5); Spinocerebellar ataxia type 6 (ORPHA:98758, very frequent)
- CACNA1C (calcium voltage-gated channel subunit alpha1 C): neurodevelopmental disorder with hypotonia, language delay, and skeletal defects with or without seizures (OMIM:620029, 2/25)
- CAMTA1 (calmodulin binding transcription activator 1): Non-progressive cerebellar ataxia with intellectual disability (ORPHA:314647, very rare)
- CARS1 (cysteinyl-tRNA synthetase 1): Trichothiodystrophy (ORPHA:33364, occasional)
- CCDC88C (coiled-coil and HOOK domain protein 88C): spinocerebellar ataxia type 40 (OMIM:616053, 1/2); Spinocerebellar ataxia type 40 (ORPHA:423275, frequent)
- CSTB (cystatin B): Progressive myoclonic epilepsy type 1 (ORPHA:308, frequent)
- CTDP1 (CTD phosphatase 1): Congenital cataracts-facial dysmorphism-neuropathy syndrome (ORPHA:48431, occasional)
- CWF19L1 (CWF19 like cell cycle control factor 1): autosomal recessive spinocerebellar ataxia 17 (OMIM:616127, 2/2); Autosomal recessive cerebellar ataxia due to CWF19L1 deficiency (ORPHA:453521, frequent)
- DBR1 (debranching RNA lariats 1): Trichothiodystrophy (ORPHA:33364, occasional)
- EEFSEC (eukaryotic elongation factor, selenocysteine-tRNA specific): neurodevelopmental disorder with progressive spasticity and brain abnormalities (OMIM:621102, 2/9)
- ELOVL4 (ELOVL fatty acid elongase 4): spinocerebellar ataxia type 34 (OMIM:133190, occasional)
- EPRS1 (glutamyl-prolyl-tRNA synthetase 1): leukodystrophy, hypomyelinating, 15 (OMIM:617951, 2/4)
- ERCC2 (ERCC excision repair 2, TFIIH core complex helicase subunit): Trichothiodystrophy (ORPHA:33364, occasional)
- ERCC3 (ERCC excision repair 3, TFIIH core complex helicase subunit): Trichothiodystrophy (ORPHA:33364, occasional)
- ERCC6 (ERCC excision repair 6, chromatin remodeling factor): Cockayne syndrome type 3 (ORPHA:90324, frequent)
- ERCC8 (ERCC excision repair 8, CSA ubiquitin ligase complex subunit): Cockayne syndrome type 3 (ORPHA:90324, frequent)
- FARS2 (phenylalanyl-tRNA synthetase 2, mitochondrial): Autosomal recessive spastic paraplegia type 77 (ORPHA:466722, frequent)
- FBXO7 (F-box protein 7): Parkinsonian-pyramidal syndrome (ORPHA:171695, frequent)
- FMR1 (fragile X messenger ribonucleoprotein 1): Fragile X-associated tremor/ataxia syndrome (ORPHA:93256, very frequent); fragile X-associated tremor/ataxia syndrome (OMIM:300623, 5/5)
- FXN (frataxin): Friedreich ataxia (ORPHA:95, frequent)
- GJB1 (gap junction protein beta 1): X-linked progressive cerebellar ataxia (ORPHA:1175, frequent)
- GJC2 (gap junction protein gamma 2): leukodystrophy, hypomyelinating, 2 (OMIM:608804); hereditary spastic paraplegia 44 (OMIM:613206)
- GSS (glutathione synthetase): glutathione synthetase deficiency with 5-oxoprolinuria (OMIM:266130)
- GTF2E2 (general transcription factor IIE subunit 2): Trichothiodystrophy (ORPHA:33364, occasional)
- GTF2H5 (general transcription factor IIH subunit 5): Trichothiodystrophy (ORPHA:33364, occasional)
- HMBS (hydroxymethylbilane synthase): ENCEPHALOPATHY, PORPHYRIA-RELATED (OMIM:620704, 1/2)
- HSD17B4 (hydroxysteroid 17-beta dehydrogenase 4): Perrault syndrome 1 (OMIM:233400, 1/2)
- HYCC1 (hyccin PI4KA lipid kinase complex subunit 1): leukodystrophy, hypomyelinating, 5 (OMIM:610532, 9/10)
- INPP4A (inositol polyphosphate-4-phosphatase type I A): neurodevelopmental disorder with growth impairment, quadriparesis, and poor or absent speech (OMIM:621354, 2/2)
- ITM2B (integral membrane protein 2B): ITM2B-related cerebral amyloid angiopathy 2 (OMIM:117300)
- ITPR1 (inositol 1,4,5-trisphosphate receptor type 1): Spinocerebellar ataxia type 29 (ORPHA:208513, very frequent); spinocerebellar ataxia type 29 (OMIM:117360, 13/16); spinocerebellar ataxia type 15/16 (OMIM:606658, 9/9)
- KCNJ10 (potassium inwardly rectifying channel subfamily J member 10): EAST syndrome (OMIM:612780)
- KCNK4 (potassium two pore domain channel subfamily K member 4): facial dysmorphism, hypertrichosis, epilepsy, intellectual/developmental delay, and gingival overgrowth syndrome (OMIM:618381, 1/3)
- KCNN2 (potassium calcium-activated channel subfamily N member 2): neurodevelopmental disorder with or without variable movement or behavioral abnormalities (OMIM:619725, 4/10)
- KDM6B (lysine demethylase 6B): neurodevelopmental disorder with coarse facies and mild distal skeletal abnormalities (OMIM:618505, 1/1)
- KIF1C (kinesin family member 1C): Autosomal spastic paraplegia type 58 (ORPHA:397946, occasional)
- KNSTRN (kinetochore localized astrin (SPAG5) binding protein): Combined immunodeficiency with facio-oculo-skeletal anomalies (ORPHA:221139, frequent)
- LAMB1 (laminin subunit beta 1): adult-onset leukoencephalopathy without lacunae (OMIM:621424, 1/1)
- LEMD2 (LEM domain nuclear envelope protein 2): Marbach-Rustad progeroid syndrome (OMIM:619322, 2/2)
- LMAN2L (lectin, mannose binding 2 like): intellectual developmental disorder, autosomal dominant 69 (OMIM:617863, 4/4)
- LMNB1 (lamin B1): Adult-onset autosomal dominant leukodystrophy (ORPHA:99027, occasional)
- MAL (mal, T cell differentiation protein (MAL blood group)): leukodystrophy, hypomyelinating, 28 (OMIM:620978, 1/1)
- MPLKIP (M-phase specific PLK1 interacting protein): Trichothiodystrophy (ORPHA:33364, occasional)
- MRE11 (MRE11 double strand break repair nuclease): Ataxia-telangiectasia-like disorder (ORPHA:251347, frequent)
- NFASC (neurofascin): neurodevelopmental disorder with central and peripheral motor dysfunction (OMIM:618356)
- NKX2-1 (NK2 homeobox 1): Brain-lung-thyroid syndrome (ORPHA:209905, occasional)
- NONO (non-POU domain containing octamer binding): Macrocephaly-intellectual disability-left ventricular non compaction syndrome (ORPHA:466791, occasional)
- NOP56 (NOP56 ribonucleoprotein): Spinocerebellar ataxia type 36 (ORPHA:276198, very rare)
- OPHN1 (oligophrenin 1): X-linked intellectual disability-cerebellar hypoplasia syndrome (ORPHA:137831, occasional)
- PEX10 (peroxisomal biogenesis factor 10): peroxisome biogenesis disorder 6B (OMIM:614871, occasional)
- PI4KA (phosphatidylinositol 4-kinase alpha): Gastrointestinal Defects and Immunodeficiency Syndrome 2 (OMIM:619708, 3/5)
- PIK3CA (phosphatidylinositol-4,5-bisphosphate 3-kinase catalytic subunit alpha): Cowden syndrome 5 (OMIM:615108)
- PIK3CD (phosphatidylinositol-4,5-bisphosphate 3-kinase catalytic subunit delta): Combined immunodeficiency with facio-oculo-skeletal anomalies (ORPHA:221139, frequent)
- PLA2G6 (phospholipase A2 group VI): neurodegeneration with brain iron accumulation 2B (OMIM:610217)
- PLP1 (proteolipid protein 1): Pelizaeus-Merzbacher spectrum disorder (OMIM:312080, 1/1)
- PMM2 (phosphomannomutase 2): PMM2-congenital disorder of glycosylation (OMIM:212065, 1/3)
- PNPLA6 (patatin like domain 6, lysophospholipase): Oliver-McFarlane syndrome (OMIM:275400, 1/1); Boucher-Neuhauser syndrome (OMIM:215470)
- POLG (DNA polymerase gamma, catalytic subunit): progressive external ophthalmoplegia with mitochondrial DNA deletions, autosomal recessive 1 (OMIM:258450, 1/1)
- POLR3A (RNA polymerase III subunit A): Wiedemann-Rautenstrauch syndrome (OMIM:264090); Tremor-ataxia-central hypomyelination syndrome (ORPHA:447896, frequent)
- POLR3B (RNA polymerase III subunit B): leukodystrophy, hypomyelinating, 8, with or without oligodontia and/or hypogonadotropic hypogonadism (OMIM:614381, 4/5)
- POU4F1 (POU class 4 homeobox 1): Non-progressive cerebellar ataxia with intellectual disability (ORPHA:314647, very rare); ataxia, intention tremor, and hypotonia syndrome, childhood-onset (OMIM:619352, 4/4)
- PPP2R2B (protein phosphatase 2 regulatory subunit Bbeta): Spinocerebellar ataxia type 12 (ORPHA:98762, occasional)
- PPP2R5C (protein phosphatase 2 regulatory subunit B'gamma): Houge-Janssens syndrome 4 (OMIM:621185, 1/1)
- PRICKLE1 (prickle planar cell polarity protein 1): Progressive myoclonic epilepsy type 1 (ORPHA:308, frequent)
- PSAP (prosaposin): Metachromatic leukodystrophy, adult form (ORPHA:309271, occasional); Metachromatic leukodystrophy, juvenile form (ORPHA:309263, occasional); Gaucher disease due to saposin C deficiency (OMIM:610539, 1/1)
- PTEN (phosphatase and tensin homolog): Cowden syndrome 1 (OMIM:158350)
- QRICH1 (glutamine rich 1): Ververi-Brady syndrome 1 (OMIM:617982, 1/3)
- RAB3A (RAB3A, member RAS oncogene family): Spinocerebellar ataxia 52 (OMIM:621535, 7/13)
- RARS1 (arginyl-tRNA synthetase 1): RARS-related autosomal recessive hypomyelinating leukodystrophy (ORPHA:438114, frequent); leukodystrophy, hypomyelinating, 9 (OMIM:616140, 1/4)
- RBSN (rabenosyn, RAB effector): Kariminejad neurodevelopmental syndrome (OMIM:620937, 1/2)
- RFC1 (replication factor C subunit 1): Cerebellar ataxia with neuropathy and bilateral vestibular areflexia syndrome (ORPHA:504476, frequent)
- RFC4 (replication factor C subunit 4): Morimoto-Ryu-Malicdan neuromuscular syndrome (OMIM:621010, 1/9)
- RNF113A (ring finger protein 113A): Trichothiodystrophy (ORPHA:33364, occasional)
- RNU12 (RNA, U12 small nuclear): autosomal recessive spinocerebellar ataxia 33 (OMIM:620208, 6/6); Congenital cerebellar ataxia due to RNU12 mutation (ORPHA:512260, frequent)
- SACS (sacsin molecular chaperone): Autosomal recessive spastic ataxia of Charlevoix-Saguenay (ORPHA:98, occasional)
- SCARB2 (scavenger receptor class B member 2): Progressive myoclonic epilepsy type 1 (ORPHA:308, frequent); action myoclonus-renal failure syndrome (OMIM:254900)
- SCP2 (sterol carrier protein 2): sterol carrier protein 2 deficiency (OMIM:613724, 1/1)
- SCYL1 (SCY1 like pseudokinase 1): Acute infantile liver failure-cerebellar ataxia-peripheral sensory motor neuropathy syndrome (ORPHA:466794, frequent)
- SEMA6B (semaphorin 6B): epilepsy, progressive myoclonic, 11 (OMIM:618876, 4/4)
- SLC25A46 (solute carrier family 25 member 46): neuropathy, hereditary motor and sensory, type 6B (OMIM:616505, 1/6)
- SMG9 (SMG9 nonsense mediated mRNA decay factor): NEURODEVELOPMENTAL DISORDER WITH INTENTION TREMOR, PYRAMIDAL SIGNS, DYSPRAXIA, AND OCULAR ANOMALIES (OMIM:619995, 5/5)
- SNCA (synuclein alpha): Parkinsonian-pyramidal syndrome (ORPHA:171695, frequent)
- SPTBN1 (spectrin beta, non-erythrocytic 1): developmental delay, impaired speech, and behavioral abnormalities (OMIM:619475, 1/29)
- SPTBN2 (spectrin beta, non-erythrocytic 2): Spectrin-associated autosomal recessive cerebellar ataxia (ORPHA:352403, occasional); spinocerebellar ataxia type 5 (OMIM:600224, 1/1); autosomal recessive spinocerebellar ataxia 14 (OMIM:615386)
- TARS1 (threonyl-tRNA synthetase 1): Trichothiodystrophy (ORPHA:33364, occasional)
- TBP (TATA-box binding protein): spinocerebellar ataxia type 17 (OMIM:607136)
- TECR (trans-2,3-enoyl-CoA reductase): intellectual developmental disorder, autosomal recessive 14 (OMIM:614020, 3/4)
- TENM4 (teneurin transmembrane protein 4): tremor, hereditary essential, 5 (OMIM:616736, 16/16)
- TGM6 (transglutaminase 6): spinocerebellar ataxia type 35 (OMIM:613908, 4/11); Spinocerebellar ataxia type 35 (ORPHA:276193, frequent)
- TMCO1 (transmembrane and coiled-coil domains 1): craniofacial dysmorphism, skeletal anomalies, and impaired intellectual development 1 (OMIM:213980, 6/11)
- TMEM106B (transmembrane protein 106B): leukodystrophy, hypomyelinating, 16 (OMIM:617964, 2/4)
- TMEM240 (transmembrane protein 240): spinocerebellar ataxia type 21 (OMIM:607454, 2/5)
- TMEM63A (transmembrane protein 63A): leukodystrophy, hypomyelinating, 19, transient infantile (OMIM:618688, 1/4)
- TMEM70 (transmembrane protein 70): mitochondrial complex V (ATP synthase) deficiency, nuclear type 2 (OMIM:614052)
- TPK1 (thiamin pyrophosphokinase 1): childhood encephalopathy due to thiamine pyrophosphokinase deficiency (OMIM:614458, 1/5)
- TPR (translocated promoter region, nuclear basket protein): intellectual developmental disorder, autosomal recessive 79 (OMIM:620393, 1/2)
- TSPOAP1 (TSPO associated protein 1): dystonia 22, juvenile-onset (OMIM:620453, 1/3)
- TTR (transthyretin): amyloidosis, hereditary systemic 1 (OMIM:105210, 1/4)
- UCHL1 (ubiquitin C-terminal hydrolase L1): early-onset progressive neurodegeneration-blindness-ataxia-spasticity syndrome (OMIM:615491, 3/3); spastic paraplegia 79A, autosomal dominant, with ataxia (OMIM:620221, 18/31)
- UFC1 (ubiquitin-fold modifier conjugating enzyme 1): neurodevelopmental disorder with spasticity and poor growth (OMIM:618076, 2/8)
- UNC13A (unc-13 homolog A): neurodevelopmental disorder with speech delay, movement abnormalities, and seizures (OMIM:621456, 2/2)
- VLDLR (very low density lipoprotein receptor): cerebellar ataxia, impaired intellectual development, and dysequilibrium syndrome 1 (OMIM:224050)
- VWA3B (von Willebrand factor A domain containing 3B): spinocerebellar ataxia, autosomal recessive 22 (OMIM:616948)
- WDR81 (WD repeat domain 81): cerebellar ataxia, impaired intellectual development, and dysequilibrium syndrome 2 (OMIM:610185, 1/2)
